# regulation of protein modification by small protein conjugation or removal

Organism: Caenorhabditis elegans
Source: Gene Ontology annotations
Aspect: biological process
Evidence codes: IEA electronic annotation

Any process that modulates the frequency, rate or extent of protein modification by small protein conjugation or removal.

Genes annotated directly (1):
- cand-1 (Cullin-associated NEDD8-dissociated protein 1): involved in, IEA

Further genes annotated to more specific terms (16):
cdr-2, dcn-1, dss-1, elks-1, F22B8.7, fbxl-4, fnci-1, mnk-1, pink-1, sao-1, T26E3.6, ubc-13, ubxn-1, uev-1, wdr-20, wdr-48

Identifier: GO:1903320
Parent terms: is a regulation of post-translational protein modification
Regulates: regulates protein modification by small protein conjugation or removal
Child terms with annotated genes: regulation of protein ubiquitination (7); regulation of protein deneddylation (7); regulation of protein deubiquitination (3); negative regulation of protein modification by small protein conjugation or removal (1); positive regulation of protein modification by small protein conjugation or removal (9); regulation of protein neddylation (1)
